Disease: thrombocytopenia
Species: Homo sapiens
Database: Alliance of Genome Resources disease annotations
Description: A blood platelet disease that is characterized by low a platelet count in the blood.
Identifier: DOID:1588
Synonyms: thrombocytopenias; thrombopenia; thrombopenias
Parent terms: is a blood platelet disease
Child terms with annotated genes: MYH-9 related disease (4); congenital disorder of glycosylation Ix (1); congenital amegakaryocytic thrombocytopenia (2); platelet-type bleeding disorder 17 (1); platelet-type bleeding disorder 15 (1); IVIC syndrome (1); Jacobsen Syndrome (3); X-linked thrombocytopenia with beta-thalassemia (1); acquired thrombocytopenia (11); thrombocytopenia-absent radius syndrome (1); thrombocytopenia due to platelet alloimmunization (4); Thrombotic Microangiopathies (45); Isolated Macrothrombocytopenia (11)
Evidence codes: IAGP association of genotype and phenotype; IDA direct assay; IEA electronic annotation; IEP expression pattern; IMP mutant phenotype

Associated genes (49):
- ADAMTS13 (ADAM metallopeptidase with thrombospondin type 1 motif 13): implicated via orthology, IEA based on Adamts13 (Rno) | implicated, IMP PMID:41915891
- ANKRD26 (ankyrin repeat domain 26): implicated, IAGP PMID:21467542; IAGP
- BRIP1 (BRCA1 interacting DNA helicase 1): implicated, IMP PMID:15613547
- C3 (complement C3): implicated via orthology, IEA based on C3 (Rno)
- CCL2 (C-C motif chemokine ligand 2): implicated, IAGP PMID:20414371
- CFH (complement factor H): implicated, IAGP PMID:18557729
- CFI (complement factor I): implicated, IAGP PMID:18557729
- CPB2 (carboxypeptidase B2): implicated, IAGP PMID:17327284
- CYCS (cytochrome c, somatic): implicated, IAGP PMID:24326104; IAGP PMID:18345000; IAGP | implicated via orthology, IEA based on CYC1 (Sce)
- F3 (coagulation factor III, tissue factor): implicated, IMP PMID:19535796
- F7 (coagulation factor VII): implicated, IDA PMID:19175492
- FCGR2A (Fc gamma receptor IIa): implicated, IMP PMID:10201963
- FGA (fibrinogen alpha chain): implicated via orthology, IEA based on Fga (Rno)
- FGG (fibrinogen gamma chain): marker, IEP PMID:17038160
- FLI1 (Fli-1 proto-oncogene, ETS transcription factor): implicated, IAGP PMID:15232614
- GALE (UDP-galactose-4-epimerase): implicated via orthology, IEA based on GAL10 (Sce) | implicated, IAGP
- GATA1 (GATA binding protein 1): implicated, IAGP PMID:12200364; IAGP PMID:10700180; IAGP PMID:11418466; 2 more | implicated via orthology, IEA based on Gata1 (Mmu)
- GP6 (glycoprotein VI platelet): marker, IEP PMID:24325877
- IFNL3 (interferon lambda 3): implicated, IAGP PMID:24304453
- IL10 (interleukin 10): implicated, IDA PMID:11091188 | marker, IEP PMID:25128199
- IL1B (interleukin 1 beta): implicated, IDA PMID:1331350
- IL6 (interleukin 6): marker, IEP PMID:25128199
- ITGA2 (integrin subunit alpha 2): implicated, IAGP PMID:22133274
- ITGA2B (integrin subunit alpha 2b): implicated, IAGP PMID:21454453
- ITGB3 (integrin subunit beta 3): implicated, IAGP PMID:19336737 | marker, IEP PMID:18234279
- ITPA (inosine triphosphatase): implicated, IAGP PMID:24519039
- KDSR (3-ketodihydrosphingosine reductase): implicated via orthology, IEA based on kdsr (Dre)
- MASTL (microtubule associated serine/threonine kinase like): implicated, IAGP PMID:12890928
- MBL2 (mannose binding lectin 2): implicated, IAGP PMID:18361938
- MPL (MPL proto-oncogene, thrombopoietin receptor): implicated, IMP PMID:32841939; IDA PMID:12209520; IAGP PMID:10077649 | marker via orthology, IEA based on Mpl (Rno)
- MTHFR (methylenetetrahydrofolate reductase): implicated, IAGP PMID:19448163; IAGP PMID:23498762
- MYH9 (myosin heavy chain 9): implicated, IAGP PMID:10973259
- NOS2 (nitric oxide synthase 2): marker via orthology, IEA based on Nos2 (Rno)
- NOS3 (nitric oxide synthase 3): marker via orthology, IEA based on Nos3 (Rno)
- PTPRJ (protein tyrosine phosphatase receptor type J): implicated, IAGP | implicated via orthology, IEA based on ptprja (Dre)
- TBXA2R (thromboxane A2 receptor): implicated via orthology, IEA based on Tbxa2r (Rno)
- THPO (thrombopoietin): implicated, IAGP | implicated via orthology, IEA based on thpo (Dre)
- TNF (tumor necrosis factor): implicated, IAGP PMID:16987073 | marker, IEP PMID:25128199
- TUBA1A (tubulin alpha 1a): implicated via orthology, IEA based on TUB1 (Sce), TUB3 (Sce)
- TUBA1B (tubulin alpha 1b): implicated via orthology, IEA based on TUB1 (Sce), TUB3 (Sce)
- TUBA1C (tubulin alpha 1c): implicated via orthology, IEA based on TUB1 (Sce), TUB3 (Sce)
- TUBA3C (tubulin alpha 3c): implicated via orthology, IEA based on TUB1 (Sce), TUB3 (Sce)
- TUBA3D (tubulin alpha 3d): implicated via orthology, IEA based on TUB1 (Sce), TUB3 (Sce)
- TUBA3E (tubulin alpha 3e): implicated via orthology, IEA based on TUB1 (Sce), TUB3 (Sce)
- TUBA4A (tubulin alpha 4a): implicated via orthology, IEA based on TUB1 (Sce), TUB3 (Sce)
- TUBA8 (tubulin alpha 8): implicated via orthology, IEA based on TUB1 (Sce)
- TUBAL3 (tubulin alpha like 3): implicated via orthology, IEA based on TUB1 (Sce), TUB3 (Sce)
- VWF (von Willebrand factor): marker, IEP PMID:21153061
- ZRSR2 (zinc finger CCCH-type, RNA binding motif and serine/arginine rich 2): implicated, IAGP PMID:28942350

Associated genes: implicated, IAGP (9):
- ACTB (actin beta)
- DBR1 (debranching RNA lariats 1)
- ETV6 (ETS variant transcription factor 6)
- FYB1 (FYN binding protein 1)
- GNE (glucosamine (UDP-N-acetyl)-2-epimerase/N-acetylmannosamine kinase)
- IKZF5 (IKAROS family zinc finger 5)
- RAP1B (RAP1B, member of RAS oncogene family)
- SRC (SRC proto-oncogene, non-receptor tyrosine kinase)
- WAS (WASP actin nucleation promoting factor)

Shown not to apply (2):
- CYCS : not implicated, IAGP PMID:19172527
- MTHFR : not implicated, IAGP PMID:23498762

Further genes annotated to more specific terms (62):
- IL4 (interleukin 4)
- PTPN22 (protein tyrosine phosphatase non-receptor type 22)
- PF4V1 (platelet factor 4 variant 1)
- GSTM1 (glutathione S-transferase mu 1)
- MIR130A (microRNA 130a)
- DNMT3A (DNA methyltransferase 3 alpha)
- TUBB6 (tubulin beta 6 class V)
- SALL4 (spalt like transcription factor 4)
- CD40 (CD40 molecule)
- PLA2G7 (phospholipase A2 group VII)
- CD86 (CD86 molecule)
- THBD (thrombomodulin)
- RBM8A (RNA binding motif protein 8A)
- CD36 (CD36 molecule (CD36 blood group))
- PF4 (platelet factor 4)
- C1GALT1C1 (C1GALT1 specific chaperone 1)
- MIR409 (microRNA 409)
- TUBB2A (tubulin beta 2A class IIa)
- FCGR2B (Fc gamma receptor IIb)
- IL2 (interleukin 2)
- CD46 (CD46 molecule)
- MYH14 (myosin heavy chain 14)
- MYH10 (myosin heavy chain 10)
- CFHR1 (complement factor H related 1)
- PLAT (plasminogen activator, tissue type)
- TGFB1 (transforming growth factor beta 1)
- FEZ2 (fasciculation and elongation protein zeta 2)
- HP (haptoglobin)
- TUBB2B (tubulin beta 2B class IIb)
- IL1A (interleukin 1 alpha)
- IL33R (interleukin 33 receptor)
- CFB (complement factor B)
- GFI1B (growth factor independent 1B transcriptional repressor)
- GP1BA (glycoprotein Ib platelet subunit alpha)
- FEZ1 (fasciculation and elongation protein zeta 1)
- TUBB4A (tubulin beta 4A class IVa)
- TUBB8B (tubulin beta 8B)
- TFPI (tissue factor pathway inhibitor)
- ABCC2 (ATP binding cassette subfamily C member 2)
- ALB (albumin)
- FAS (Fas cell surface death receptor)
- MYH11 (myosin heavy chain 11)
- IL18 (interleukin 18)
- FCGR3A (Fc gamma receptor IIIa)
- DNMT3B (DNA methyltransferase 3 beta)
- HLA-DRB1 (major histocompatibility complex, class II, DR beta 1)
- IL1RN (interleukin 1 receptor antagonist)
- CD40LG (CD40 ligand)
- JAM3 (junctional adhesion molecule 3)
- ACTN1 (actinin alpha 1)
- F2 (coagulation factor II, thrombin)
- PECAM1 (platelet and endothelial cell adhesion molecule 1)
- TUBB8 (tubulin beta 8 class VIII)
- TUBB3 (tubulin beta 3 class III)
- STT3B (STT3 oligosaccharyltransferase complex catalytic subunit B)
- TUBB1 (tubulin beta 1 class VI)
- HLA-DQB1 (major histocompatibility complex, class II, DQ beta 1)
- DPYD (dihydropyrimidine dehydrogenase)
- CFHR3 (complement factor H related 3)
- TUBB4B (tubulin beta 4B class IVb)
- PROC (protein C, inactivator of coagulation factors Va and VIIIa)
- TUBB (tubulin beta class I)
